# tRNA 2'-phosphotransferase activity

Organism: Xenopus tropicalis
Source: Gene Ontology annotations
Aspect: molecular function
Evidence codes: IBA biological aspect of ancestor; IEA electronic annotation

Catalysis of the reaction: 2'-phospho-[ligated tRNA] + NAD+ = mature tRNA + ADP ribose 1'',2''-phosphate + nicotinamide + H2O. This reaction is the transfer of the splice junction 2-phosphate from ligated tRNA to NAD+ to produce ADP-ribose 1'-2' cyclic phosphate.

Genes annotated directly (1):
- trpt1 (tRNA phosphotransferase 1): enables, IEA; IBA

Identifier: GO:0000215
Parent terms: is a phosphotransferase activity, alcohol group as acceptor; is a catalytic activity, acting on a tRNA
